Structure: stomatogastric nervous system anlage
Species: Drosophila melanogaster
Database: Alliance of Genome Resources curated wild-type expression
Description: A(n) anlage that develops into some stomatogastric nervous system primordium.
Identifier: FBbt:00018002
Parent terms: is a developing embryonic structure; is a anlage; part of foregut anlage

Genes expressed here (1):
- so (sine oculis): (embryonic stage 7, RNA in situ) PMID:15385159; (embryonic stage 6, RNA in situ) PMID:15385159
